Organism: Danio rerio
Source: Gene Ontology annotations
Aspect: biological process
Evidence codes: ISS sequence or structural similarity

Genes annotated directly (2):
- phactr4a (phosphatase and actin regulator 4a): involved in, ISS
- phactr4b (phosphatase and actin regulator 4b): involved in, ISS

GO term: negative regulation of integrin-mediated signaling pathway
Any process that stops, prevents or reduces the frequency, rate or extent of integrin-mediated signaling pathway.
Identifier: GO:2001045
Synonyms: negative regulation of integrin-mediated signalling pathway
Parent terms: is a negative regulation of signal transduction; is a regulation of integrin-mediated signaling pathway
Regulates: negatively regulates integrin-mediated signaling pathway
